Organism: Homo sapiens
Source: Enrichr library HumanCyc 2016
Set type: genes taking part in a curated pathway
Resource: http://humancyc.org/

Genes (9):
- HPGDS (hematopoietic prostaglandin D synthase)
- PTGDS (prostaglandin D2 synthase)
- PTGES (prostaglandin E synthase)
- PTGES2 (prostaglandin E synthase 2)
- PTGES3 (prostaglandin E synthase 3)
- PTGIS (prostaglandin I2 synthase)
- PTGS1 (prostaglandin-endoperoxide synthase 1)
- PTGS2 (prostaglandin-endoperoxide synthase 2)
- TBXAS1 (thromboxane A synthase 1)

Set: C20 prostanoid biosynthesis Homo sapiens PWY66-374
